Gene list: GOBP_POSITIVE_REGULATION_OF_MRNA_METABOLIC_PROCESS
Species: Mus musculus
Database: MSigDB 2026.2.Mm, GO biological process
Description: positive regulation of mRNA metabolic process
Exact source: GO:1903313

Members (160):
Tardbp, Pan2, Prpf19, Dhx9, Ythdf3, Qki, Obi1, Cnot1, Lmntd2, Ncbp2, Mir7578, Tent4b, Cnot7, Mir196b, Tut7, Cnot6l, Dcaf12, Prr5l, Ythdf2, Khnyn, Zfp36l3, Tob1, Dcp1b, Gigyf2, Fxr1,
Mir196a-1, Tut4, Khsrp, Exosc10, Csde1, Upf3a, Celf4, Nynrin, Piwil2, Helz, Dcp1a, Ccnb1, Ythdf1, Nanos3, Stat3, Tnrc6c, Epha4, Slc39a5, Piwil1, Mettl14, Rc3h2, Pum1, Zc3h12d, Rbx1, Tut1,
Nup98, Mov10, Tra2b, Prdx6, Rock2, Mir196a-2, Rc3h1, Thrap3, Cnot8, Cnot2, Igf2bp1, Zfp36l1, CK137956, Dhx36, Caprin1, Rbmxl1, Ago2, Mir451a, Alkbh5, Ybx1, Patl2, Gtsf1, Hspa8, Cnot9, Senp1,
Mex3d, Zc3h12b, Zc3h12a, Mlh1, Upf1, Zfp36l2, Samd4, Ncbp1, Dnd1, Pias4, Tra2a, Noct, Snw1, Hmx2, Pnldc1, Tnrc6a, Mapk9, Mettl16, Piwil4, Mapk8, Pabpn1, Zfp36, Pde12, Zc3hav1, Snrnp70,
Paip1, Elavl1, Patl1, Dcps, Pabpn1l, Mettl3, Cul4a, Eif1, Cnot4, Adarb1, Parn, Dis3l2, Hnrnpd, Prdx6b, Eif4a3, Ttc5, Celf1, Apobec1, Syncrip, Plekhn1, Rps6kb1, Upf3b, Wdr77, Samd4b, Btg2,
Tnrc6b, Hnrnpu, Pan3, Tent4a, Eif4enif1, Fto, Slirp, Trim71, Nanos1, Rock1, Rbm24, Ago3, Pnpt1, Zc3h12c, Clns1a, Zfp64, Cpeb3, Cnot3, Nanos2, Mir451b, Lsm1, Cnot6, Rida, Dazap1, Celf3,
Fmr1, Fxr2, Jak2, Gtpbp1, Cdc73, Rbm33, Prmt5, Mir144, Dcp2, Pabpc1
